# prefoldin complex

Organism: Gallus gallus
Source: Gene Ontology annotations
Aspect: cellular component
Evidence codes: IBA biological aspect of ancestor; IEA electronic annotation

A multisubunit chaperone that is capable of delivering unfolded proteins to cytosolic chaperonin, which it acts as a cofactor for. In humans, the complex is a heterohexamer of two PFD-alpha and four PFD-beta type subunits. In Saccharomyces cerevisiae, it also acts in the nucleus to regulate the rate of elongation by RNA polymerase II via a direct effect on histone dynamics.

Genes annotated directly (3):
- LOC776719 (V-type proton ATPase catalytic subunit A-like): part of, IEA
- PDRG1 (p53 and DNA damage regulated 1): part of, IEA
- PFDN1 (prefoldin subunit 1): part of, IEA

Genes annotated directly: part of, IEA; IBA (4):
- PFDN4 (prefoldin subunit 4)
- PFDN5 (prefoldin subunit 5)
- LOC121107545 (prefoldin subunit 2-like)
- PFDN6 (prefoldin subunit 6)

Identifier: GO:0016272
Parent terms: is a protein-containing complex
